Organism: Drosophila melanogaster
Source: Alliance of Genome Resources curated wild-type expression

Genes expressed here (1):
- ple (pale): (adult stage, in situ reporter) PMID:25955970

Further genes annotated to more specific terms (8):
Burs, CCAP, dsx, fru, SerT, shakB, shot, Trhn

Structure: mesothoracic neuron
Any neuron (FBbt:00005106) that has its soma located in some mesothoracic segment (FBbt:00000018).
Identifier: FBbt:00001985
Synonyms: thoracic T2 neuron
Parent terms: is a thoracic neuron
Child terms with annotated genes: dorsal tp motor neuron (1); ventral tp motor neuron (1); peripherally synapsing interneuron (2); adult doublesex msA TN2 (male) neuron (1); adult doublesex msB TN2 (male) neuron (1); adult dopaminergic mesothoracic neuron (1); mesothoracic leg muscle motor neuron (2); adult fruitless dMS9 neuron (1); adult fruitless vMS11 neuron (1); adult fruitless vMS12 neuron (1); adult fruitless dMS10 neuron (1); adult fruitless vMS13 neuron (1); mesothoracic extracoxal trochanter depressor muscle motor neuron (2); serotonergic T2 neuron (4); adult fruitless dMS2 neuron (1); adult fruitless dMS5 neuron (1); adult fruitless vMS2 neuron (1); larval mesothoracic CCAP neuron (2)
